# Fluvastatin

Organism: Homo sapiens
Source: Harmonizome dataset DrugBank Drug Targets
Set type: drug
Association: protein-drug associations by manual literature curation
Measurement: association by literature curation

Genes (10):
CYP1A1 CYP2B6 HMGCR SLC15A1 SLCO1B1 SLCO1B3 SLCO2B1 UGT1A1 UGT1A3 UGT2B7

Link: http://www.drugbank.ca/drugs/DB01095
